Organism: Homo sapiens
Source: DSigDB
Evidence: kinase inhibitor profiling, Roche panel

Targets (26):
- FLT1 (fms related receptor tyrosine kinase 1): Ki 12.5893 nM
- MST1R (macrophage stimulating 1 receptor): Ki 10.0 nM
- LCK (LCK proto-oncogene, Src family tyrosine kinase): Ki 1.99526 nM
- TNK2 (tyrosine kinase non receptor 2): Ki 7.94328 nM
- NTRK3 (neurotrophic receptor tyrosine kinase 3): Ki 6.30957 nM
- MET (MET proto-oncogene, receptor tyrosine kinase): Ki 3.98107 nM
- ROS1 (ROS proto-oncogene 1, receptor tyrosine kinase): Ki 5.01187 nM
- PLK4 (polo like kinase 4): Ki 10.0 nM
- FLT4 (fms related receptor tyrosine kinase 4): Ki 3.16228 nM
- AURKB (aurora kinase B): Ki 0.794328 nM
- ITK (IL2 inducible T cell kinase): Ki 12.5893 nM
- KDR (kinase insert domain receptor): Ki 1.0 nM
- RET (ret proto-oncogene): Ki 2.51189 nM
- MAP4K2 (mitogen-activated protein kinase kinase kinase kinase 2): Ki 7.94328 nM
- ABL1 (ABL proto-oncogene 1, non-receptor tyrosine kinase): Ki 3.16228 nM
- NEK2 (NIMA related kinase 2): Ki 12.5893 nM
- SLK (STE20 like kinase): Ki 7.94328 nM
- BLK (BLK proto-oncogene, Src family tyrosine kinase): Ki 2.51189 nM
- CSF1R (colony stimulating factor 1 receptor): Ki 3.16228 nM
- AURKA (aurora kinase A): Ki 1.99526 nM
- LYN (LYN proto-oncogene, Src family tyrosine kinase): Ki 1.99526 nM
- AXL (AXL receptor tyrosine kinase): Ki 1.58489 nM
- NTRK2 (neurotrophic receptor tyrosine kinase 2): Ki 10.0 nM
- PDGFRA (platelet derived growth factor receptor alpha): Ki 0.794328 nM
- FRK (fyn related Src family tyrosine kinase): Ki 1.99526 nM
- PDGFRB (platelet derived growth factor receptor beta): Ki 0.501187 nM

Compound: ILORASERTIB
